Gene set: variegate porphyria
Species: Homo sapiens
Database: Harmonizome dataset DISEASES Text-mining Gene-Disease Association Evidence Scores
Set type: disease
Association: gene-disease associations from automated text-mining of biomedical literature
Measurement: association by text-mining

Genes (24):
- PPOX (protoporphyrinogen oxidase)
- UROS (uroporphyrinogen III synthase)
- CPOX (coproporphyrinogen oxidase)
- HMBS (hydroxymethylbilane synthase)
- FECH (ferrochelatase)
- DHX8 (DEAH-box helicase 8)
- ALAD (aminolevulinate dehydratase)
- UROD (uroporphyrinogen decarboxylase)
- ALAS1 (5'-aminolevulinate synthase 1)
- SULT2B1 (sulfotransferase family 2B member 1)
- TMPRSS13 (transmembrane serine protease 13)
- P4HTM (prolyl 4-hydroxylase, transmembrane)
- INSC (INSC spindle orientation adaptor protein)
- GSR (glutathione-disulfide reductase)
- HFE (homeostatic iron regulator)
- IMMT (inner membrane mitochondrial protein)
- UCP3 (uncoupling protein 3)
- SIRT3 (sirtuin 3)
- GNE (glucosamine (UDP-N-acetyl)-2-epimerase/N-acetylmannosamine kinase)
- CYP2A6 (cytochrome P450 family 2 subfamily A member 6)
- STS (steroid sulfatase)
- MLN (motilin)
- CAT (catalase)
- HBG2 (hemoglobin subunit gamma 2)
